Organism: Xenopus tropicalis
Source: Alliance of Genome Resources disease annotations
Evidence codes: IEA electronic annotation

Associated genes (1):
- aldoa (aldolase, fructose-bisphosphate A): implicated via orthology, IEA based on ALDOA (Hsa)

Disease: glycogen storage disease XII
A glycogen storage disease that has material basis in homozygous mutation in the ALDOA gene which encodes fructose-1,6-bisphosphate aldolase A, on chromosome 16p11.
Identifier: DOID:0061287
Synonyms: ALDOA Deficiency; ALDOA-RELATED CONDITION; Aldolase A Deficiency; GSD12; GSD XII; Red Cell Aldolase Deficiency
Parent terms: is a autosomal recessive disease; is a glycogen storage disease
